KLF16 (KLF transcription factor 16)
Homo sapiens, ChEA3 tissue library, heart

Content: genes co-expressed with the factor in samples of this tissue

Co-expressed genes (300):
ZMYND19, TRAF7, SNAPC2, MAPK7, SLC75A1, PRELID1, REXO4, APRT, PPP1R14B, TRIP6, KPTN, R3HDM4, VARS1, ZNF581, CORO1B, SLC52A2, RASSF7, CTDP1, YIF1B, LRRC42, PGLS, BBC3, CUTA, NCLN, PHF13,
VAV2, MAP1S, BAX, YDJC, DPM2, C8orf58, RCE1, PFN1, RPUSD1, PHF23, YKT6, DBN1, PYCR1, AP2S1, VAT1, BYSL, KDELR1, CCDC137, ACD, WDR46, ZNF598, GFUS, FBXW9, EIF4EBP1, WDR45B,
SPATC1L, LMAN2, STXBP2, XKR8, GNL1, B3GAT3, ERCC2, SAC3D1, ZDHHC12, SNRPB, EIF5A, SLC25A22, PES1, DPP3, DCUN1D5, RAB13, ENTREP3, ZYX, EDC3, GNB2, PSMB5, SHISA5, BOP1, B4GALT2, PPP4C,
RFNG, CNPY3, STX5, LAGE3, NPAS1, RABAC1, SPATA2L, SLC25A1, KLHL17, ZNF408, DDOST, VKORC1, SF3A2, TMED9, ITPA, PGAP6, B4GALT3, IFI27L1, AKR1A1, TMEM208, NME1, PISD, KCTD5, NHP2, TFE3,
NT5DC2, BAIAP2L2, CD276, ARHGDIA, OTUD5, SLC39A1, TTLL12, RAB34, MOGS, NAT9, PTDSS2, NACC1, INF2, GIPC1, ZSWIM4, CNIH2, REEP4, SLC66A1, PLIN3, NECTIN2, SSR2, DDR1, ARFIP2, ARL16, TRABD,
PRXL2B, TMEM9, DDX49, ECE2, CLIC1, SURF2, SCAMP4, GEMIN7, PTMS, MAGED4B, LYPLA2, RNF113A, SLC45A3, SEC13, TRPC4AP, MLST8, MIER2, SLC12A9, FKBPL, CMTM3, NFKBIE, ARPC3, AGTRAP, GTF2H4, RPL8,
TP53, GRINA, FTSJ1, WDR5, ZDHHC8, EIF3I, SHKBP1, FKBP8, VSIG10L, PCGF2, AGAP3, ARPC4, ATP13A1, MAP2K2, PSMD3, SLC39A7, SMG9, SEC61B, PRKCSH, CHMP1A, MVB12A, SLC35H1, AP5Z1, ABHD12, FUOM,
CYBA, MED26, FBXL6, GET4, GAR1, BCAP31, TPD52L2, SCAMP5, BOK, SCAF1, WDR18, BFAR, DBNDD1, CHID1, CDK5, BACC1, RELL2, YWHAH, AEN, SRM, PKM, PIAS4, NCS1, GPX1, TRAPPC14,
HDAC10, LSM2, FAM32A, ALG3, MARK4, CFL1, C1orf35, RHBDL1, ATXN7L3, TBCB, ATP13A2, SIGMAR1, STRN4, TCF3, YIF1A, PRDX4, NOC2L, STX1B, ACOT7, EDEM2, TADA3, RHBDD3, TM9SF4, RPL29, SMPD2,
GNAI2, TRAF2, GSTP1, SIRT6, MYDGF, NAT14, NPM3, ZNF579, TRIM46, CTXN1, YIPF2, LMF2, PFDN2, CSNK1D, ATG4B, GAREM2, ARF3, B4GALT7, UBE2Z, KATNB1, RRP9, ERGIC3, PNKP, GTPBP3, MEA1,
HSD17B14, SLC25A6, CBS, DEAF1, RPL35, COASY, CANT1, SUPT5H, FKBP1B, SPHK2, GANAB, PPCDC, FBXL12, ARMC6, NLE1, ATAD3A, SLC25A39, DLG4, TTYH3, LRFN4, HPS1, COMMD5, TLCD1, ARHGEF16, LSM4,
TRAPPC6A, AP1S1, PODXL2, GPAT4, DCTD, TXN, BRMS1, LDOC1, CD320, RIC8A, RNPEP, PRKD2, MANBAL, LRRC56, EFNA4, AKAP17A, PYCR3, NFKBIL1, AMDHD2, RETREG2, MTG1, TRMT61A, BAK1, MGAT4B, TWNK
